Relations of Homo sapiens CCNL1 in MSigDB transcription factor motif sets, through Pathway Commons

CCNL1 has its expression controlled by CEBPB; CEBPD; ITGAL; LEF1; VDR.